myosin phosphatase regulator activity (GO:0017020)
Mus musculus, miEAA, GO Annotations indirect mature

microRNAs (14):
mmu-miR-1194 mmu-miR-122-5p mmu-miR-1943-5p mmu-miR-1966-5p mmu-miR-3077-3p mmu-miR-3471 mmu-miR-3475-3p mmu-miR-34b-5p mmu-miR-466d-5p mmu-miR-466i-5p mmu-miR-466k mmu-miR-466l-5p mmu-miR-5114 mmu-miR-5133
